Proplatelet Maturation
Homo sapiens, Enrichr library Elsevier Pathway Collection

Set type: genes taking part in a curated pathway
Resource: http://www.transgene.ru/disease-pathways/

Genes (79):
- ADCYAP1 (adenylate cyclase activating polypeptide 1)
- AKT1 (AKT serine/threonine kinase 1)
- BATF (basic leucine zipper ATF-like transcription factor)
- BRAF (B-Raf proto-oncogene, serine/threonine kinase)
- CCL2 (C-C motif chemokine ligand 2)
- CCL5 (C-C motif chemokine ligand 5)
- CD40LG (CD40 ligand)
- CSF2 (colony stimulating factor 2)
- CSF2RA (colony stimulating factor 2 receptor subunit alpha)
- CSF2RB (colony stimulating factor 2 receptor subunit beta)
- CXCL12 (C-X-C motif chemokine ligand 12)
- CXCL8 (C-X-C motif chemokine ligand 8)
- CXCR3 (C-X-C motif chemokine receptor 3)
- CXCR4 (C-X-C motif chemokine receptor 4)
- EPO (erythropoietin)
- EPOR (erythropoietin receptor)
- ETS1 (ETS proto-oncogene 1, transcription factor)
- F3 (coagulation factor III, tissue factor)
- FLI1 (Fli-1 proto-oncogene, ETS transcription factor)
- GATA1 (GATA binding protein 1)
- GNAI2 (G protein subunit alpha i2)
- GNAS (GNAS complex locus)
- GP1BA (glycoprotein Ib platelet subunit alpha)
- GP5 (glycoprotein V platelet)
- GP9 (glycoprotein IX platelet)
- GRB2 (growth factor receptor bound protein 2)
- HBEGF (heparin binding EGF like growth factor)
- ICAM1 (intercellular adhesion molecule 1)
- IFNGR1 (interferon gamma receptor 1)
- IFNGR2 (interferon gamma receptor 2)
- IL11 (interleukin 11)
- IL11RA (interleukin 11 receptor subunit alpha)
- IL6 (interleukin 6)
- IL6ST (interleukin 6 cytokine family signal transducer)
- ITGA2B (integrin subunit alpha 2b)
- ITGB3 (integrin subunit beta 3)
- ITPR1 (inositol 1,4,5-trisphosphate receptor type 1)
- JAK1 (Janus kinase 1)
- JAK2 (Janus kinase 2)
- KLF1 (KLF transcription factor 1)
- MAP2K1 (mitogen-activated protein kinase kinase 1)
- MAP2K2 (mitogen-activated protein kinase kinase 2)
- MAPK1 (mitogen-activated protein kinase 1)
- MAPK3 (mitogen-activated protein kinase 3)
- MMP9 (matrix metallopeptidase 9)
- MPL (MPL proto-oncogene, thrombopoietin receptor)
- MRTFA (myocardin related transcription factor A)
- MYL9 (myosin light chain 9)
- NFE2 (nuclear factor, erythroid 2)
- NFKBIA (NFKB inhibitor alpha)
- NOS3 (nitric oxide synthase 3)
- PDPK1 (3-phosphoinositide dependent protein kinase 1)
- PF4 (platelet factor 4)
- PLCG1 (phospholipase C gamma 1)
- PPBP (pro-platelet basic protein)
- PRKCA (protein kinase C alpha)
- PTGS2 (prostaglandin-endoperoxide synthase 2)
- RAF1 (Raf-1 proto-oncogene, serine/threonine kinase)
- RASGRF1 (Ras protein specific guanine nucleotide releasing factor 1)
- RASGRP1 (RAS guanyl releasing protein 1)
- RHOA (ras homolog family member A)
- ROCK2 (Rho associated coiled-coil containing protein kinase 2)
- RUNX1 (RUNX family transcription factor 1)
- SERPINE1 (serpin family E member 1)
- SHC1 (SHC adaptor protein 1)
- SOS1 (SOS Ras/Rac guanine nucleotide exchange factor 1)
- SPI1 (Spi-1 proto-oncogene)
- SRC (SRC proto-oncogene, non-receptor tyrosine kinase)
- SRF (serum response factor)
- STAT3 (signal transducer and activator of transcription 3)
- TGFB1 (transforming growth factor beta 1)
- THPO (thrombopoietin)
- TNF (tumor necrosis factor)
- VCAM1 (vascular cell adhesion molecule 1)
- VIP (vasoactive intestinal peptide)
- VIPR1 (vasoactive intestinal peptide receptor 1)
- VWF (von Willebrand factor)
- ZBTB16 (zinc finger and BTB domain containing 16)
- ZFPM1 (zinc finger protein, FOG family member 1)
